Organism: Sus scrofa
Source: Gene Ontology annotations
Aspect: molecular function
Evidence codes: IEA electronic annotation

Genes annotated directly (1):
- LOC100623616 (arylacetamide deacetylase): enables, IEA

GO term: arylalkyl acylamidase activity
Catalysis of the reaction: H2O + N-acetylarylalkylamine = acetate + arylalkylamine.
Identifier: GO:0047416
Parent terms: is a hydrolase activity, acting on carbon-nitrogen (but not peptide) bonds, in linear amides
